Gene list: Biosynthesis Of Specialized Proresolving Mediators (SPMs) R-HSA-9018678
Species: Homo sapiens
Database: Enrichr library Reactome 2022
Set type: genes taking part in a curated pathway
Resource: https://reactome.org/download-data

Genes (19):
- ALOX12 (arachidonate 12-lipoxygenase, 12S type)
- ALOX15 (arachidonate 15-lipoxygenase)
- ALOX5 (arachidonate 5-lipoxygenase)
- ALOX5AP (arachidonate 5-lipoxygenase activating protein)
- CYP1A1 (cytochrome P450 family 1 subfamily A member 1)
- CYP1A2 (cytochrome P450 family 1 subfamily A member 2)
- CYP2C8 (cytochrome P450 family 2 subfamily C member 8)
- CYP2C9 (cytochrome P450 family 2 subfamily C member 9)
- CYP2E1 (cytochrome P450 family 2 subfamily E member 1)
- CYP3A4 (cytochrome P450 family 3 subfamily A member 4)
- EPHX2 (epoxide hydrolase 2)
- GPX4 (glutathione peroxidase 4)
- GSTM4 (glutathione S-transferase mu 4)
- HPGD (15-hydroxyprostaglandin dehydrogenase)
- LOC107987479 (cytochrome P450 2D6)
- LTA4H (leukotriene A4 hydrolase)
- LTC4S (leukotriene C4 synthase)
- PTGR1 (prostaglandin reductase 1)
- PTGS2 (prostaglandin-endoperoxide synthase 2)
